Organism: Homo sapiens
Source: Human Phenotype Ontology gene annotations

Genes with this phenotype in their diseases (5):
- CD79A (CD79a molecule): agammaglobulinemia 3, autosomal recessive (OMIM:613501, 1/1)
- MALT1 (MALT1 paracaspase): combined immunodeficiency due to MALT1 deficiency (OMIM:615468, 2/2)
- IKBKG (inhibitor of nuclear factor kappa B kinase regulatory subunit gamma): ectodermal dysplasia and immunodeficiency 1 (OMIM:300291, 1/1)
- ZAP70 (zeta chain of T cell receptor associated protein kinase 70): combined immunodeficiency due to ZAP70 deficiency (OMIM:269840, 1/1)
- PRKCD (protein kinase C delta): autoimmune lymphoproliferative syndrome, type III caused by mutation in PRKCD (OMIM:615559, 1/1)

Phenotype: Absent circulating isohemagglutinin
Absent or undetectable level of isohemagglutinin. An isohemagglutinin refers to the naturally occurring antibodies in the ABO blood group system (i.e., anti-A in a group B person, anti-B in a group A person, and anti-A, anti-B, and anti-A,B in a group O person).
Identifier: HP:0410293
Synonyms: Absent natural antibody to blood group agents; Complete or near-complete absence of isohemagglutinins
Parent terms: is a Abnormal circulating isohemagglutinin concentration
